Organism: Mus musculus
Source: TFLink, small- and large-scale evidence

Targets (2467):
Lrba, Lyrm4, Tnni2, Hps6, Cisd3, Pmaip1, Xtbd1, Nsd3, Mcm7, Dnttip2, Carhsp1, Nedd9, Ptpn6, Capn7, Slc35e4, Ubxn6, Ggt7, Spin1, Pi4ka, Gtf2h2, Ttk, Ttc39d, Auh, Ahi1, Limk2,
Mmp15, Tmem214, Diablo, Mthfr, Rgcc, Spred2, Fbxo6, Ccdc126, Men1, Rnf216, Gclc, Gcc1, Polrmt, Vamp4, Thra, Rcan1, Rfx3, Pfkm, Cfap69, Mid1ip1, Inhca, Cnih3, Srpk1, Ahdc1, Trim56,
Cyth3, Mrpl12, Ranbp3, Pcgf1, Sdhaf4, Rcc1, Gm20715, Fhdc1, Mylip, Vwf, Qser1, Phldb2, Obsl1, Ankrd37, Tinagl1, Zfp560, Ppp1r12a, Frmd6, Kiaa1522, Gstp3, Epc1, Slc8b1, Nbea, Nub1, Tmem178b,
Vps51, Gpd1l, Barx2, Slc31a2, Ice1, Trim2, Tgfa, Zfp322a, Ccdc6, Nvl, Bscl2, Ep400, Pitpnc1, Nln, Lpar2, Amer3, Gstm7, Zmynd8, Herc2, Msh2, Mknk2, Abhd5, B4galnt1, Myo1d, Ryr2,
Vamp1, Anxa1, Aip, Nfasc, St3gal4, Tmem222, Zbtb6, Traf5, Cntnap5a, Mdk, Fam171a2, Siglec15, Bptf, Hsd3b7, Tmem242, Hmox2, Ddx41, Mcts2, Wbp2, Vps16, Smg6, Lrrc75a, Akt1, Myh10, Trim46,
Smim20, Map3k1, Cog1, Gk5, Slc30a8, Dut, Tstd3, Crhr1, Atp5pb, Coxfa4l3, Elk4, Yipf6, Tada3, Top3b, Camta1, Mrps18a, Gm29394, Nhlrc3, Zhx1, Rida, Gtf2b, Arl2, Hnrnpl, H19, P2ry6,
Sptan1, Ccdc62, Mms19, Tmem131l, Herc1, Lekr1, Cd55, Mzt1, Htr5a, Urgcp, Zfp106, Hoxa5, Auts2, Ankrd65, Rab34, Inpp5d, Iqce, Gm11042, Snrpa, Ankrd24, Ydjc, Pde10a, Gorasp2, Etl4, Eps15l1,
Tra2a, Sec14l2, Aasdhppt, Sgms1, Zbtb18, Cmtr1, Kmt2a, Dnajc5, Lrp2bp, Ocstamp, Nampt, Kdm5b, Plagl1, Septin9, Mpc2, Spry1, Tubb3, Mob4, Oxr1, Krt80, Lpin2, Morc4, Slc9a1, Dapk2, Hmox1,
Ddx55, Zfp35, Gtpbp3, Klc1, Fmn1, Pabpc4, Tmem125, Tor3a, Atxn2l, Glmn, Defb1, Adam22, Wdr36, Ppp1r2, Mrps35, Traf4, Taco1, Ier5l, Prc1, Rpl36a, Tbcd, Nkapl, Rabgap1l, Wfs1, Zfp367,
Trim26, Stat3, Akap7, Slc36a1, Ptma, Cyba, Cfap100, Slc39a4, Rbpms, Traip, Vps28, Ipmk, Mmaa, Dgkz, Msc, Enpp3, Csmd2, Cdk2ap2, Zfp961, Mycl, Gm21738, Usp48, Exoc1, Eps15, Uba2,
Elovl2, Dcps, Ttc17, Nrxn3, Cav2, Kat6a, Cpped1, Raly, Thtpa, Asph, Vps37a, Brf1, Gm5444, 9130230L23Rik, Mrps18c, Nudt7, Dtd2, Klhl22, Bod1l, Ubl3, Zfhx2, Chchd4, Zfp111, Rph3a, Mcf2l,
Il17ra, Fam43a, Sfi1, 4833439L19Rik, Dlc1, Dlg5, Pgbd5, Azi2, Itpr3, Erbin, Mdp1, Crb3, Ankrd40, Rsad2, Akirin1, Lefty2, Socs1, Adgre5, Zzz3, Cep170, Foxp1, Bmp8b, Pip4p1, Syngr4, Trp53bp2,
Myo1h, Vps25, Smpd3, Zfp383, Eif3g, Endod1, Rfx1, Plcd1, Clec12a, Mbnl2, Zfp821, Slx1b, Nupr2, Ldaf1, Podxl, Psph, G2e3, Mllt6, Fut1, Vapa, St3gal2, Ubqln4, Map2k3, Col6a2, Zfp580,
Arrdc1, Ctps1, Slc6a16, Slc7a7, Clpb, Tnnt1, Dhx34, Gpr4, Svop, Oplah, Cpsf1, Nfkbil1, Ppargc1b, Atg16l2, Zbtb38, Gm11627, Tmem116, Cct4, Scrt1, Ech1, Nutf2, Cdc34, Pnkd, Tpk1, Jam2,
Itgb4, Cdk5r1, Shfl, Ncln, Sgk1, Foxd2, Senp8, Lrrc42, Lrrtm3, Coil, Calm1, Trp53i11, Pkd2l2, Epb41l5, Phax, Crot, Ghr, Zbtb1, Sun1, Eif5b, Plcb1, Tmem106a, Tnks2, Ascl4, Cacng3,
Tsfm, Tmem54, Itgb1, Adprs, Pelp1, Klhdc4, Mme, Hibch, Abcd4, Ntrk2, Mrpl2, Drg2, B4galt7, Tab1, Abhd6, Slc25a3, Dhx37, Rab29, Ror2, Haspin, Cxcl11, Rpgrip1l, Dvl3, Gpam, Fah,
Msmo1, Pold3, Usp10, Usp42, Atxn1l, Rpusd2, Abl1, Mtus2, Ints5, Castor2, Uggt2, Exoc7, Ppp1r13b, Anpep, Epdr1, Adck5, Rasa4, Uri1, Ptpn11, Pld2, Baz2b, Slc44a1, Pkn3, Mad1l1, Fbln7,
Gm10719, Rassf1, Armc10, Alpk3, Prdm9, Serpina3i, Ddhd2, Bicd2, Slc26a6, 4930522L14Rik, Gcnt2, Krt79, Kcnj10, Tkt, Scx, Gramd2b, Mtres1, Sec63, Ttc13, Lrig2, Rimbp2, 9130213A22Rik, Oxsr1, Dgkq, Rrp1,
Wdr45b, Smap2, Gde1, Mtmr9, Zng1, Map3k6, Ubac2, Elf4, Fads6, Ykt6, Cdin1, Ephb6, Map10, Pdzd4, Fabp5, Cyp39a1, Mrps28, Aagab, Phip, Tspan33, Gprc5c, Slitrk4, Ythdf2, Palld, Rnf2,
Mymx, Adgrl2, Irs3, Trdmt1, Bicdl1, Pcolce, C2cd3, Cdk9, Plcb4, Pard6b, Renbp, BC034090, Ccdc88a, Prrc1, Pnp, Ndufb10, Slc29a3, Vps26c, Inpp5f, Pop1, Asphd1, Phactr4, Thoc1, Asic3, Eid2,
Usp45, Lat2, Dst, Slc68a1, Diaph3, Hapln1, Gtf2i, C1qbp, Tesc, Rbm7, Tdrkh, Ass1, Lman1, Abca2, Stxbp1, Krr1, Mideas, Bmf, Fabp3, Taok1, Zfp65, Xirp1, Lrp5, Lrrc3b, Slc14a1,
Etfb, Sucla2, Maneal, Ets1, Gtf3c3, Iba57, Itga9, Rad52, Zfp770, U2af1, Lhfpl7, Arhgap1, Sorbs2, Mgat1, Rexo5, Nectin4, Tcam1, Nphp3, Ociad2, Sox5, Adam10, Sgo2b, Tmem63a, Svil, Mafa,
Kcnn2, Scamp5, Golga7, Pcid2, Elmod3, Snn, Vsig10, Ncald, Tigd3, Ndufab1, Dtwd1, Ripor3, Zbtb7b, Six6, Camsap3, Erp29, Rbp7, Raf1, Dbil5, Slf2, Dus1l, Rpl29, Rps27l, Mmp17, Wee1,
Mgrn1, Sncb, Sox10, Myrf, Necap2, Gm5617, Hook1, Gpr20, Ankhd1, Bpi, Tcp11, Rab1a, Maskbp3, Rps23rg1, Eya1, Nrtn, Rimklb, Ccar1, Ctnnb1, Dbt, Srgap3, Hcls1, Fstl5, Nudt1, Eeig2,
Srp68, Psen2, Stat6, Psmd8, Ecscr, Calb2, Blcap, Sox12, Pxk, Mrpl40, Jmjd1c, Ccny, Wdr76, St6gal1, Foxk1, Bcl7c, Rusc2, Cdh23, Cplx3, Atp6v1g2, Pjvk, Kcns2, Hsp90ab1, Timcc, Rpl23,
Fbxo7, Ldb1, Il12b, Glrx2, Celsr1, Actr3, Ccnd1, Cryzl2, Prpf31, Tcfl5, Fuca2, Vcpip1, Cerk, Atg101, Lars2, Tmem165, Map3k5, Dus2, Shisa7, Mvp, Arhgef18, Timm44, Slc4a11, Aire, Gzf1,
Pdrg1, Mfsd2b, Fbln2, Trf, Pnpt1, Bri3bp, Fam131c, Lrrc59, Mrps31, Ddx46, Ank2, Tsnax, Tbkbp1, Ap4m1, Sult2b1, Ak4, Sema7a, Pkn2, Syne2, Slc25a16, Agk, Sema6a, Synrg, Frg1, Cflar,
Tmem223, Phxr2, Wwtr1, Rbpjl, Fpgt, Rcor2, Prr15l, Etv4, Nle1, Mast1, Fgfr4, Arhgef1, Sack1h, Piezo1, Spats1, Lrig3, Trpm8, Prkab1, Tfrc, Fbxl3, Specc1, Rhbdf2, Shb, Zfp90, Tti2,
Kcnk3, Casz1, Hmgn2, Hbegf, Pofut2, Serpini1, Mcc, Prune2, Spata2l, Trip10, Tssk6, Adgra3, Ly86, Slc24a2, Kcnb1, Sash1, Kcnj5, Bmyc, Gca, Cacnb3, Fblim1, Utp3, Rps8, Mgat2, Ndufs7,
Taf10, Dhrs4, Fkbp6, Psmd3, Smpdl3b, Map3k10, Eef1a1, Angptl2, Elp6, Npc1, Mlxip, Scnn1g, Snrk, Map3k2, Adgrb1, Exoc2, Tmprss13, Ablim2, Ccdc82, C3, Nploc4, Dnaaf6, Ap1g1, Btbd8, Galk2,
Fbxo24, Anxa5, Phldb1, Ankrd29, Gm28557, Sh3gl3, Spata3, Prkce, Mlph, Srcin1, Zfp617, Thrap3, Sack1g, Gm5148, Agtrap, Trim3, Gm11168, Fam117b, Bcan, Psen1, Mapk3, Mef2b, Epn1, Timp3, Xbp1,
Gstm4, Adamts3, Mei4, Grm1, Vkorc1, Aacs, Grid2ip, Fam163b, Syp, Scg3, Birc2, Notum, Cacng2, Sympk, Traf7, Nop14, Bbx, Ptcd1, Gm128, Mettl13, Tmem144, Ikzf4, Shank1, Cldn34c1, Hs3st5,
Gm10406, Vps13d, Pcdhga1, Osbp2, Sub1, Nefm, E030030I06Rik, Calm2, Dip2a, Slc25a22, Il11ra1, Ubac1, Elof1, Ppp1r8, Gipc2, Tial1, Cnot11, Spice1, Rbm45, Klhl20, Ahrr, Yae1d1, Zscan25, Pidd1, Txnrd2,
Vac14, Ifrd2, Itga3, Mapk10, Cdkn1a, Krtcap2, Fzd5, Zbtb40, Calml4, Neurl1a, Cd59a, Edrf1, Dnai1, Ctc1, Chmp1a, Zfp738, Zfp141, Pik3r2, Herc3, Terf1, Atl2, Irf8, Nsun5, Dmbx1, Disp3,
Marchf9, Tnik, Bak1, Gm9945, Kitl, Dcbld2, Sowaha, Mcur1, Hpca, Rab33b, Polr3a, Iqank1, Ints1, Nubpl, Coro1a, Tbx20, Gpatch8, Znrf1, Alyref, Cops7b, Yipf5, Hcn3, Add3, Trmt10a, Ptpa,
Cdh10, Fgfr1, Pakap, Klhl21, Ift38, Sez6, Nfe2l1, Polr1b, F11r, Myo15b, Anln, Cfap298, Ccin, Igfbp3, Zfc3h1, Lfng, Ehd3, Kdm2b, Slc9a7, Jak1, Itga2, Enkd1, Pum1, Smchd1, Ptpre,
Dtx1, Rps6, Spata31d1a, Sirt4, Slc2a1, Timm22, Sufu, Nsfl1c, Or8u10, Sp3, Fgf1, Sp4, Srgap1, Dnajc4, Atp1a2, Cabp1, Wdfy2, Anks3, Dcun1d1, Fkbp9, Eif5a, Parm1, Cntfr, Kif16b, Syne1,
Sod2, Tmem11, Brs3, Slc25a28, Ulk2, Tmie, Ppl, Ect2, Cntn2, Kdelr1, Mrpl1, Dmc1, Ube2n, Bmpr1b, Nr3c2, Cryba2, 4933415A04Rik, Lsr, Plin3, Ppm1f, Hsdl2, Gm973, Hnf1b, Scyl2, Trnau1ap,
Il20rb, C1ql4, Gprasp3, Abcc5, Dnpep, Med13, Stoml1, Jund, Pitpnm1, Dact3, Fcgbp, Fam149b, Ninl, Chaf1b, Gmeb1, Gsn, Sh3bp2, Barhl1, Syt2, Aldh7a1, Samtor, Lamtor2, Idua, N4bp2, Gm10722,
Cfap210, Zyx, Atg16l1, Desi2, Serpinb8, Pdcd10, Msh3, Ube2v1, Kctd18, Zfp113, Grm6, Ccs, Golph3l, Kif2b, Mphosph6, Larp4b, Pknox1, Zfyve9, Fgfr1op2, Sec24a, Nr1d1, Nmnat1, Gng3, Phyh, Anxa11,
Eef2kmt, Grin1, Tdp1, Vil1, Hnrnpf, Pcnx4, Birc3, Plekhm3, Pum2, Col2a1, Osgin2, Apc, Gm17535, Mob3c, Fubp3, Nanp, Celf5, Yju2, Stx18, Lrriq3, Tnfaip8, Greb1, Pnrc1, Gm21981, Kit,
Duox2, Hjurp, Stk4, Mfhas1, Cox7a2, Romo1, Slc25a27, Ngly1, Gm26938, Ndufc1, Kctd15, Tax1bp1, Maob, Ddx20, Ercc4, Chrdl2, Rc3h2, Adamts10, Gm10837, Rpl39l, Zfp385a, Foxh1, Lmo7, Ctbp1, Det1,
Itpa, Fam81a, Fnbp1, Tiprl, Sez6l2, Aicda, Hccs, Ptges2, Ufsp2, Htr5b, Smad6, Sgf29, Mepce, Dcaf8, Bola2, Sh3bp5, Qrfpr, Insr, Atf2, Zfp639, Plec, Rab9b, Crtc2, Mcrip1, Tm2d3,
Npepps, Ndrg1, Zfp36, Pdk4, Lrrc8c, Zfp703, Scn8a, Cdc42bpb, Rev1, Abhd18, Mttp, Slc25a5, Gdf2, Mlip, Lrrc36, Dcaf4, Def6, Ric8a, Nt5m, Trim25, Drosha, Trhde, Agbl5, Hexim2, Polr3g,
Nfs1, Cnot7, Tmem201, Bbs5, Foxj3, Adnp, Mblac2, Pfkp, Kctd20, Prpf38b, Ggnbp1, Nup62cl, Ca4, Sh3d19, Ankle1, Nipsnap2, Dclk2, Tmed9, Tenm4, Rcbtb1, Rap1gap, Wwc2, Nol3, Cacna1s, Lima1,
Cenph, Erlin2, Cox7a1, Mlkl, Rad54l, Mboat7, Ywhae, Eogt, Rpl22l1, Gmfb, Trio, Gm20696, Abhd17b, Cdc16, Gli2, Txn1, Prrx2, Champ1, Dpy19l4, Nemp2, Ssbp2, Apbb1, Bsnd, Zscan5b, Fam184a,
Rbbp7, Wfdc10, Gpld1, Adipor2, Rpe, Pear1, E2f3, Pomk, Sema4c, Actb, Ubap1, Setd6, Mcm3ap, Trpm3, Scd3, Zdhhc18, Zdhhc3, Shtn1, Igf1r, Zbtb44, Snx8, Nnt, Depdc5, Sf3a3, Nckap1,
Fbxl13, Ccdc102a, Chd8, Zfp1005, Zbtb25, Gnptab, Mrpl20, Ccna2, Myo1c, Gm6812, Hdac5, Zfp553, Atp9a, Fam227b, Muc2, Nkd2, Kdm3b, Lgalsl, Stmn1, Mlh1, Clasp1, Opn1sw, Akain1, Irf9, Lrfn1,
H1f4, Tnfrsf9, Cox14, Fiz1, Sema3c, Entpd7, Pole4, Gm11175, Spryd7, Bop1, Gm10999, Slc6a6, Lims1, P4ha2, Fam234a, Sipa1l1, Zfp251, Dach1, Rad54l2, Tnpo1, Sec61a1, Ppa2, Sgce, Yif1a, 1810010H24Rik,
Lsm2, Atp5f1d, Man2a2, Kxd1, H6pd, Rnft2, Foxa3, Slco4a1, Pard3, Adamts15, AW146154, Morf4l2, Qrich1, Ctnna1, Flacc1, Grin2a, Tspear, Dcaf6, Mprip, Rsrc2, Lrrc8d, Rnf26rt, Ppm1h, Clu, Tpst2,
Acer2, Tlcd5, Swt1, Slc2a7, Rtkn, Snhg16, Usp30, Kctd5, Arhgap21, Inpp5k, Nrip2, Snapc3, Tdrd12, Ankrd10, Timeless, Cdyl2, Zer1, Mylk, Exo1, Mettl25, Sdc4, Lzts3, Sec24b, Cdk18, Crybg2,
Axl, Ndrg3, Prdm16, Cep164, Atcay, Rad51c, Wdr77, Cdk2ap1, Stag1, Mmgt2, Eif3c, Mtmr10, Trrap, Pnma2, Zfp398, Sel1l3, Zbtb35, Mpi, Rai2, Ndufaf1, Efhb, Pdia5, Nsmce4a, Rab30, Prr5l,
Ifitm3, Mad2l2, Tcea1, Tnrc18, Kdm5c, Fbxo36, Iqch, Hes5, Ska1, Ank1, Tmem184a, Rai1, Phf14, Gramd1c, Gnb1l, Lbhd1, Zfp408, Etv5, Ngef, Srebf1, Zfp346, Cyfip2, Pcf11, Alkbh2, Mfap1a,
Azin2, Rex1bd, Pclo, Cables2, Pgm2, Cdc14a, Spata33, Zbtb8b, Psmb2, Ccdc28b, Zfp213, Fbxo40, Npdc1, Tyro3, Tor1aip2, Tfap4, Cbx7, Pcyt2, Fbxo34, Gphr, St14, Ccdc107, Arhgap22, Cul9, Mien1,
Dcaf10, 4930558K02Rik, Cldn4, Sema3a, Pick1, Klhl11, Ksr1, Slc6a7, Ccdc59, Cpe, Rasal1, Tmem43, Cops2, Bivm, Slc44a3, Hmga2, Abca17, Mllt10, Clcn6, Ttc1, Ptk2b, Zranb1, Atp1b4, Upk3a, Scaf8,
Gadd45a, Pklr, Lurap1l, Brca2, Jade1, Icmt, Sh3rf1, Rnf145, Rnaseh2c, Fxyd3, Cacnb4, Afg3l1, Cenpb, Gm10663, Chadl, Thsd1, Lhx3, Tmem270, Etnk2, Psmf1, Dhrs13, Ahctf1, Pnkp, Mars2, Proser1,
Ppfia3, Cbl, Trmt1, Ost4, Rars1, Tspan32, Sergef, Tubb2a, Tgfb2, Nrn1l, Cytip, Snap29, Polr3c, Nfia, Mrpl45, Rxrg, Sec31b, Mafk, Robo4, Sugp2, Fbln1, Acaca, Qrsl1, Bet1l, Camk1,
Cep295, Rhot1, Atxn7l3b, Pus1, Dcaf17, Fam181b, Uaca, Zc3hc1, Trpc4ap, Mindy3, Col18a1, Arsa, Ifitm1, Ggcx, Nfat5, Tmem41a, Rgs19, Kras, Jarid2, H2-T24, Nceh1, C1qtnf1, Ltb, Tmed2, Prrg4,
Zfp280d, Itgb5, Rrm2b, Xpo6, Calr, Ndfip2, Ndufaf4, Zfp260, Wwc1, Katna1, Nbeal2, Eddm13, Rbmxl2, Golga4, Mrfap1, Tpd52, Tjp1, Plch1, Catsperg1, Tnk1, Spns2, Keap1, Osbpl1a, Tapbp, Lbx2,
Ep300, Gpatch3, Commd2, Nsd2, Inha, Dpf2, Ston2, Helq, Elf1, Cyren, Dgat1, Nr4a3, Mapt, Mllt1, G3bp2, Jakmip1, Zscan10, Ppp1cc, Ocln, Fcor, Arap1, Tbc1d13, Mtss2, Flot1, Epha7,
Arhgap10, Calcrl, Cnnm3, Fam181a, Fam167a, Ccdc87, Hdac10, Tpd52l1, Gpi1, Parp2, Mtcl1, Edf1, Rnf149, Farp1, Tsc22d4, Zfyve1, Nup54, Zmym4, Ccdc17, Gm26920, Phf21a, Paqr8, Aldh4a1, Mob3b, Trim34a,
Cntnap3, Rab12, Tmem192, Slc22a23, Mcat, Kctd17, Uhrf2, Zc3hav1l, Cltc, Yipf2, Ddx54, Rufy3, Pcbp2, Adamts6, Frg2f1, Gfod1, Lmna, Prep, Ankrd13d, Trib1, Unc13a, Fam187b, Ahcyl1, Kctd6, Cog2,
Tfap2b, Scly, Nxph1, Slc25a51, Fem1b, Msantd3, Kctd19, G0s2, Hid1, Hoxd3, Trappc5, Sigirr, Gm10717, Nus1, Nap1l5, Magi1, Tgds, Zfp708, Chd9, Zfp566, Lasp1, Opa1, Smarcd3, Mamstr, Gm5475,
Uba1, Igf2r, Naa12, Gm11149, Inhbc, Ankrd52, Pcsk4, Klc4, Tsen34, Sumo3, Dnajc28, Chordc1, Zcwpw1, Prmt8, Kbtbd3, Rsad1, Tmem64, Mtus1, Herpud2, Arhgap27, Dtl, Cox5a, Flywch1, Kansl3, Zbtb39,
Tktl2, Cyp2t4, Edar, Zfp747, Ankrd46, Dnajc8, Tcf4, Gm5447, Atp8b2, Calcr, Zfp664, Mapk1ip1l, Mettl8, Slc25a23, Dbf4, Tfpt, Lpar3, Map2k4, Fyttd1, Gabpb2, Gpr137, Ankrd27, Eif1ax, Gemin4, Hes6,
Zfp358, Pabpn1, Zdhhc12, Brd2, Tet3, Dcp1a, Bahcc1, Deup1, Vgf, 1810062G17Rik, Nxf1, Trabd, Zmat4, Tmem185a, Sptb, Wdr18, Akap10, Arfgef2, Efna4, Nnat, Aaas, Nol4l, Arg2, Fam168b, Scp2,
Ccdc43, Spint3, Rnf38, Them4, Amotl1, B3galnt1, Arl15, Fgd4, Gm20604, Spata2, Trappc9, Gm49486, Sesn1, Rarg, H2-Q6, Mier3, Hip1, Esrp2, Zfp524, Myadm, Ptprn2, Noc3l, Alcam, Anapc11, Mtf2,
Resf1, Syt14, Iqgap3, Srrm2, Tor1aip1, Fanca, Cnn3, Plpp5, Dhrs7, Rab2b, Vps11, Prkci, Fam193a, Hk2, Prkag1, Phf7, Cpne4, Smim5, 1700069L16Rik, Atp1a1, Etv6, Mnat1, Sfrp2, Wdpcp, Serpine1,
Tnpo3, Ecd, Nsmaf, Gm10720, Samd9l, Homer3, Slc7a3, Cbx5, Rnf220, Lamc3, Cldn3, H2-T13, Rnf13, Vdac1, Pcdhgb1, Wdr41, Isca1, Usp47, Kcnk1, Fbxo22, Pigo, Efna1, Phf21b, Defb30, Exosc4,
Ogfod2, Ttc9b, Tert, Dhx32, Fndc11, Cracr2b, Rrh, Igfbp2, Ogfod3, Hoxd4, Ybx3, Hmg20b, Hexd, Npl, Cfap251, Tuba1b, Psmg3, Cbr1, Agfg1, Trip12, Abcg2, Ptprk, Rnf11, Adam19, Wars1,
Rrp15, Npy4r, Grin2b, Fra10ac1, Lrp2, Nup155, Rnf115, Tyw3, Itga8, Dlat, Tacc3, Mrps21, Arhgef25, Frs3, Aldoc, Ppfibp2, Asrgl1, Pfas, Tob2, Bmp8a, Oxsm, Ash2l, Des, Topbp1, Fam120b,
Nrxn1, Nudt19, Mrm2, Tppp, Gspt1, Inava, Mettl21a, Crabp2, Nob1, Cds2, Gucy1a2, Fscn1, Prpf18, Marchf7, Reep6, Bhlhe41, Hibadh, E4f1, Susd4, Ppp2cb, Ca3, Tmem39a, Dixdc1, Rab14, Gclm,
Tmbim1, Kdelr3, Rasl2-9, Ago1, Arhgap28, Anapc5, Mpped2, Acly, Tuba1c, Kcp, Cyb5r1, Galr2, Gm9978, Arc, Map7, Unc45a, Rangrf, Gpr35, Dalrd3, Pofut1, Cntnap2, Ggta1, Sar1b, Tm7sf2, Mrpl34,
Cul4a, Stk36, Srrm3, Klf2, Retsat, Nat8f2, Lrriq4, Aktip, Cant1, Cux2, Dtd1, Coro1c, Eif4e3, Slc39a10, Slc27a4, Serpinh1, Med19, Prkag2, Atp1b3, Grb2, Mapkap1, Pkig, Rps19bp1, Adam12, Prkra,
Kcnk5, Mfsd6l, Avl9, Mettl2, Srp9, Tesk1, Epb41l4b, Pcyox1l, Prickle1, Rfc1, Wasl, Abr, Rnf39, Cryz, Zfpl1, Cers2, Abhd8, Ltbp4, Enkur, Mfsd8, Polr1e, Ssx2ip, Vsx1, Magi2, Ap3s2,
Hipk3, Ankrd6, Relt, Cyc1, Sertad2, Skil, Gm2a, Tmf1, Vldlr, Tmem169, Mxd3, Sox4, Styx, Rmnd5a, Rnf207, Ark2n, Nbas, Khsrp, Rubcn, Slco3a1, Msh5, Scai, Eif2b3, Eci1, Ift46,
Pmm1, Irak2, S100a6, Zp3, Cpeb2, Kntc1, Ndufb8, E230025N22Rik, Snx12, Nhsl1, Cnih1, Fto, Cdh1, Taf1b, Tmem198, Cend1, Tm4sf5, Rnf19b, Rnpepl1, Pnpla1, Irx4, Pex7, Rrp7a, Dnajb12, Ppme1,
Pkm, Mpp7, Mei1, Slc1a2, Pigg, Crybg3, Gm15217, Rtca, Spg21, Gna11, Myo7a, Taf4b, Vps35l, Coq2, Pisd, Atg10, Foxp4, Mgat4d, Fahd1, Dstyk, Rhot2, Gpx1, Olfml2b, Smarcc1, Adsl,
Adgra2, Tppp3, Gmip, Slc25a29, Slc35b2, Ell3, Cadm2, Ddost, Bsg, Cnot8, Fkbp8, Bglap3, Spaca7b, Uspl1, Tox4, Nherf1, Cd59b, P3h1, Lamb3, Rgl2, Pigyl, Rpp40, Foxs1, Atosa, Tbata,
Foxe1, Comt, Bpifb3, Syn2, Isl2, Prcd, Siral2, Cdk5rap1, Zfp36l2, Nrn1, 4930408O17Rik, Kcnc1, Anapc7, Mtg1, Pecr, Bbc3, Ifi30, Rab5a, Runx3, Skic3, Nat8f4, Mrm1, Pole2, Wdfy3, Tmem62,
Celf1, Cartpt, Kcns3, Cand2, Eif4a2, Tefm, Dnai2, Grhl3, Wdr25, Gpr63, Tmem79, Nectin2, Vangl2, Ube2j2, Syn3, Rora, Dap, Cblc, Adarb1, Tstd1, Ift25, Slc35g1, Tgm2, H2bc27, Utp14a,
Tbc1d14, Gm9996, Ints10, Thsd7a, Pex11g, Mlycd, Ptpru, Synm, Als2cl, Cyp2s1, Camk2d, Fbxw11, Ralgps2, Eif4ebp2, Cilp2, Lrch4, Fbxl21, Eif4e1b, Alms1, Rhbdl1, Uqcrc1, Rnf8, Dse, Gria4, Orai1,
Sec23a, Fst, Ptgr2, Prickle4, Kiaa0895, Ezh1, Plekha1, Huwe1, Abca3, Scrn2, Klf10, Sun2, Gne, Acad9, Ei24, Dusp6, Mfap1b, Sema5b, Slain2, Ggct, Fam219b, Milr1, Pxn, Copg1, R3hdm1,
Ppp1r9a, Slc2a4, Ccl26, Cep104, Ccdc92b, B3galt1, St8sia1, Pola1, Pex3, Slc66a2, Acss1, Spred1, Ppib, Abcc9, Nckipsd, Syngr1, Dach2, Bicdl2, Nup153, Selenom, Prrt4, Gm11733, Cad, Tshz2, Phldb3,
Slc22a4, Fus, Atmin, Wdsub1, Dpysl3, Mcmdc2, Jun, Bora, Evi5, Itga7, Bcam, Ccdc92, Tpi1, Atp5mj, Thsd7b, Or1x2, Hira, Slco5a1, Mta3, Numbl, Atp2b2, Nfyb, Ablim1, Lingo2, Zfp790,
Gstm1, Elavl4, Dnmt3a, Zfp952, Washc3, Apoc2, Dmac1, Arid1a, Stub1, Slc25a42, Mars1, Zfp148, Oxct1, Fhl1, Fbxw10, Ppp4r3b, Mrpl39, Ppip5k1, Amz2, Dnah6, Rnf7l, Pea15a, Arvcf, Cenpw, Ahcyl2,
Mif4gd, Tbrg1, Pigh, Ppip5k2, Srsf7, Prkcg, Gm28043, Atp6v1f, Arhgef12, Tex14, Ca5a, Hmgb1, Tbl3, Tango2, Szrd1, Stard10, Kcnk12, Arpc4, Gnai2, Itsn1, Zc3h14, Myo18a, Ccdc14, Mlf2, Crebzf,
Tmem132a, Ccna1, Bad, Dennd6a, Dennd1b, Mgat4e, Zmiz2, Erlin1, Prss32, Caprin2, Plekhb1, Clcn3, Ptpn3, Nup214, Cpsf6, Rgs20, Meis2, Trh, Pak1, Draxin, Trip4, Coxfa4, Htra1, Zfp532, Cbarp,
Slamf9, Abtb1, Acin1, Cdca5, Pdlim1, Rin3, Coasy, Ampd3, Dbnl, Rras2, Amacr, Aldh1l1, Adgrb3, Ext2, Nipsnap1, Plxnd1, Zfp710, Lrrc20, Pstk, Txnl4a, Ift57, Dhx30, Ddit3, Rps20, Lama1,
Dll3, Ndufs8, Ntf5, Hdhd5, Med4, Rpl37, Plod1, Thnsl1, Mdh1, Zfp74, Ccdc68, Arl6ip1, Csrnp2, Aldoa, Gmds, Ankrd16, Birc6, Castor1, Mdh2, Spdya, Tfdp2, Pgk1, Prss50, Usp13, Cyp11a1,
Rasgrp2, Rgs9bp, Ino80d, Acot7, Dnmt1, Parp16, Ttc4, Fam3c, Oma1, Tmem179, Tenm1, Ccdc181, Plekhg4, Plppr1, Csf2, Atp5mc3, Chd6, Cnnm4, Ncam1, Ube3d, Apba1, Bap1, Chpf, Itpk1, Plpp1,
Ddx10, Srrm4, Ltbp2, Galnt2, Dennd2c, Gm10715, Insig1, Seh1l, Edem2, Ackr3, Cep131, Or2ag2, Akap5, Mrps2, Rcor3, Camk2a, Ckap2, Msmb, Eif4e2, Dnaaf5, Limk1, Styxl1, Slc35b1, Rgs12, Rpl27,
Stard6, Stard9, Pkn1, Grb10, Or2t45, Cxadr, Cluh, Cd37, Duoxa2, Smarcd2, Sfxn1, Mon1a, A730071L15Rik, Naa16, Scnn1b, Slc4a2, Timm10, Mertk, Kat6b, Grk4, Arhgap45, Coro1b, Slc9a5, Lzic, Plekha4,
Cnot3, Tmed4, Slc45a4, Cklf, Cbfa2t3, Gm21974, Stau1, Mafb, Or2ag16, Rest, Pde5a, Mis18bp1, Lrp3, Nqo2, Ubxn2a, Zfp219, Atp13a3, Gnat2, Pstpip1, Csf3r, Cnih4, Mthfd2l, Gm49342, Stpg4, Spring1,
Cox6b1, Zfp872, Atp6v0b, Ptpn14, Phykpl, Myo3a, Slc60a2b, Ssc4d, Nop58, Nek3, Sntb2, Klre1, Lzts1, Litaf, Eif4ebp1, Dennd2b, Col19a1, Ntan1, Spmip1, Edc4, Uqcc2, Tph2, Tcf7l2, Ppp2r1b, Phospho2,
Rbl2, Grm2, Esr2, Pigc, Unc5a, Calm3, Cenpu, Igfbpl1, Eri2, Accsl, Myt1l, Cpne9, Grb7, Zmym1, Tmc4, Itga2b, Ctdsp2, Tnfrsf21, Pdzrn3, Rprd2, Myh14, Cthrc1, Tars2, Cfl1, Gpr108,
S1pr1, Zfp652, Fkbp1b, Ap5s1, Rad23b, Amotl2, Misp3, Dsg2, Nacc1, Aar2, Dcp1b, Slc39a11, Rundc3a, Ccdc63, Rnf187, Rasa2, Got2, Slc39a13, Rsbn1, Ankrd9, Mid1, Tex52, Pigz, Notch3, Vps37d,
Ttll10, Cpsf4, Lyrm2, Crmp1, Cdh7, Myc, Pafah2, Rptor, Dlgap1, C1qtnf5, Hsph1, Chst5, Rnaseh1, Pcca, Rimkla, Dmrt1, Maml3, Hagh, Depdc1b, Bcl3, Dab2ip, Cdx2, Abhd3, Repin1, Lpcat3,
Dnajc11, Cdh4, Dffb, Fbxl19, Pafah1b2, Nptx2, Ccnb1, Stxbp5l, Ckmt1, Cep57l1, Oas1h, A730049H05Rik, Dhodh, Abcg4, Nfkbiz, Slc16a3, Glra1

Transcription factor: Snai2 (snail family zinc finger 2)
